hereditary spastic paraplegia 63
Drosophila melanogaster, Alliance of Genome Resources disease annotations

A hereditary spastic paraplegia that has material basis in mutation in the AMPD2 gene on chromosome 1p13.

Identifier: DOID:0110814
Synonyms: autosomal recessive spastic paraplegia 63; spastic paraplegia 63; SPG63
Parent terms: is a autosomal recessive disease; is a hereditary spastic paraplegia
Evidence codes: IEA electronic annotation

Associated genes (1):
- AMPdeam (AMP deaminase): implicated via orthology, IEA based on AMPD2 (Hsa)
